Organism: Homo sapiens
Source: Harmonizome dataset GO Molecular Function Annotations 2023
Set type: molecular function
Association: gene-molecular function associations from curated gene annotations
Measurement: association by literature curation

Genes (15):
- CANT1 (calcium activated nucleotidase 1)
- ENTPD1 (ectonucleoside triphosphate diphosphohydrolase 1)
- ENTPD2 (ectonucleoside triphosphate diphosphohydrolase 2)
- ENTPD3 (ectonucleoside triphosphate diphosphohydrolase 3)
- ENTPD4 (ectonucleoside triphosphate diphosphohydrolase 4)
- ENTPD5 (ectonucleoside triphosphate diphosphohydrolase 5)
- ENTPD6 (ectonucleoside triphosphate diphosphohydrolase 6)
- ENTPD7 (ectonucleoside triphosphate diphosphohydrolase 7)
- ENTPD8 (ectonucleoside triphosphate diphosphohydrolase 8)
- GBP1 (guanylate binding protein 1)
- NUDT15 (nudix hydrolase 15)
- NUDT16 (nudix hydrolase 16)
- NUDT18 (nudix hydrolase 18)
- NUDT5 (nudix hydrolase 5)
- SLC25A42 (solute carrier family 25 member 42)

Gene list: nucleoside diphosphate phosphatase activity
Catalysis of the reaction: a nucleoside diphosphate + H2O = a nucleotide + phosphate. (Gene Ontology, GO_0017110)
Link: http://amigo.geneontology.org/amigo/term/GO:0017110
